# ZNF772 (zinc finger protein 772)

Organism: Homo sapiens
Source: ChEA3 tissue library, adipose
Content: genes co-expressed with the factor in samples of this tissue

Co-expressed genes (300):
ZNF124, DNAH14, MRPS30, ZNF543, RANBP17, TOR1AIP2, KLHL11, ZBTB3, UBE3D, ERCC6L2, ZNF586, ZNF35, PDE12, SFXN5, SYDE2, ZNF81, FOCAD, APELA, MTAP, AP5S1, TET1, TMPPE, FAM151B, AL109923.1, ZNF544,
DHX8, DNAJC16, GALK2, HECTD1, INVS, NDUFS1, H2BC4, TMX2P1, ZNF484, GATC, OTULIN, PCDHGB8P, ZKSCAN5, PRORP, NMNAT1, GXYLT2, SLC39A9, ZNF132, REST, ZNF283, NBAS, SLC25A51, ANAPC1, H4C8, FBXO22,
ARFGEF2, KPNA6, KIAA0586, NF2, NUP155, RLIM, MFAP3, PRKCE, PPEF2, AP3B2, CACUL1, DIP2B, ZYG11B, TMEM232, PTPN13, ZRANB3, VMA21, TRHDE, TBCCD1, POFUT3, UTP20, DNM1P47, ZNF805, TMEM33, CYP51A1,
ZNF280C, RAD51B, CEP76, HSD17B7, ZNF79, ZBED6, MIB1, ASCC3, SELENOI, DMXL1, ZNF17, PTCD2, VTI1A, APLF, AL513412.1, LONP2, MDM2, MTPAP, RP11-176H8.1, RRP8, H3C6, HACD3, MTERF1, TTI1, SRD5A1,
STYX, CPLANE1, IBTK, ABCA1, UBE4A, MPHOSPH9, NBPF2P, B3GALNT2, DNAI4, ZSCAN5A, HLCS, MTOR, ZNF106, BIRC6, PAFAH1B2, TNPO1, CCDC7, CLPB, GAPVD1, DSEL, SPG11, MOCS3, PIGN, FERRY3, RP11-613M10.8,
URB1, SFXN1, H2BC12L, NCR3LG1, CAMSAP1, LARS2, USP32, SLC25A52, CENPL, BZW1P2, PCDHGA8, ZNF233, PPM1D, ATR, IRGQ, G3BP1, TP53RK, ZNF587B, GEMIN5, RIMBP3C, TMEM184C, YARS2, ERCC8, AL356053.1, AC096949.1,
RP11-578F21.1, AARS2, ARSG, FRRS1, SLC60A2, KBTBD6, GNL3L, SLC35F6, KIAA1958, GNE, KDM5A, PRDM5, LETM1, SLC2A14, MTMR4, MRPL19, ZNF286A, INTS2, NBEAL1, SLC38A9, USP38, RAP1GDS1, CDK6, SEC23A, H1-2,
RP11-598P20.3, NOX5, ZNF697, AMBRA1, SLC9A6, TOGARAM1, WARS2, DHTKD1, POLR1A, HEATR3, KLHL18, ZNF555, PANK1, DFFA, ZNF485, STARD7, BORCS5, TASOR2, FSBP, ZNF563, NSFP1, FCRLA, PNPO, FASTKD5, PANK3,
CEP350, CYP20A1, DCTN4, SLC35B4, TSEN2, TMED8, POMK, ZNF782, LRRC58, EFCAB12, STARD4, LRBA, NRSN1, MTRNR2L8, TAF2, ZNF623, ZNF714, PLA2G10, XPNPEP3, UHMK1, FARP2, AMER1, BEST1, CCDC142, PALB2,
TRMT2B, NUDT19, TGS1, CPT2, FAT1, ZNF808, GFPT1, PCDHGA1, COA7, MSMO1, USP46, NOTO, ZNF573, KRABD2, POLR3B, WDR3, RP11-378G13.2, KIAA0825, MCPH1, TRUB2, RP11-557J10.3, ZNF644, QRSL1, VANGL1, ZNF776,
LMTK2, RBM12, FAR2, CHP1, NAA25, CCDC134, APOC1P1, HOMEZ, GUSBP9, UBXN2A, DOCK7, AMOTL1, KDM1A, CAND1, UBE3C, ZSCAN23, USP22, INIP, THAP6, FCRLB, GTPBP8, NUP35, AFG3L2, PLCG2, HSPA4L,
PTCD1, CCNT1, URB2, ZNF616, UNC13B, ZNF225, GPATCH2L, USP45, OSBPL10, XPNPEP1, H2AC20, POLR1E, SENP8, SMG8, PUS7L, POLH, SLC35F5, IARS1, MTHFD2L, ARMC8, MTRNR2L4, TCF20, RPL7L1P3, ZNF436, TRIM37
